Organism: Rattus norvegicus
Source: Rat Genome Database disease ontology annotations
Evidence codes: ISO sequence orthology

Genes annotated directly (1):
- Fgfr3 (fibroblast growth factor receptor 3): ISO from ClinVar PMID:10

Disease: Achondroplastic Dwarfism
Identifier: DOID:9008166
Parent terms: is a achondroplasia
